Organism: Mus musculus
Source: Mouse Genome Informatics, Mammalian Phenotype annotations of single-gene genotypes

Genes whose perturbation gives this phenotype (3):
- Abca1 (ATP-binding cassette, sub-family A member 1): Abca1<tm1Jdm>/Abca1<tm1Jdm> PMID:10760292
- Cckar (cholecystokinin A receptor): Cckar<tm1Kpn>/Cckar<tm1Kpn> PMID:15314689
- Nr0b2 (nuclear receptor subfamily 0, group B, member 2): Nr0b2<tm1Rus>/Nr0b2<tm1Rus> PMID:12062084

Phenotype: increased intestinal cholesterol absorption
augmented ability of the body to take up cholesterol into the blood by absorption from the small intestine
Identifier: MP:0002646
Parent terms: is a abnormal intestinal cholesterol absorption
